MRRF human tf ARCHS4 coexpression
Homo sapiens, Enrichr library ARCHS4 TFs Coexp

Set type: genes whose expression correlates most with the named gene across public RNA-seq samples
Resource: http://amp.pharm.mssm.edu/archs4

Genes (299):
SKP2 TOMM22 NOP16 RSL1D1 GGCT AL354822.1 EIF3E CHEK2 EEF1E1 LACTB2 NIFK RPA2 RIDA POP5 ZNF814 CENPL XPNPEP3 PSMA1 RSL24D1P6 PHB1P7 DPH5 DFFA ZNF207 CCDC59 TMEM60
HCAR1 TIMM17A MRPS17 CDC123 MRPS23 SDHAF3 PSMA6 NOLC1 TSFM TUBE1 RP11-666O2.5 PIGP UTP6 DDX10 VSIG10 MPHOSPH9 PSMA2 COX10 POLE2 TTF2 GTSF1 CCT5 RP11-29H23.7 WDR43 APEX2
PSMA5 DLEU1 PSMD12 PRIM2 AFG1L PRIM1 ZNF562 SHQ1 LINC02898 PSMA4 CSAG4 LSM5 TMEM220 ZDHHC13 METTL2A PPP5D1P CKS1B PTRH2 ZNF675 PRELID3B PRMT3 MTAP PRPF38A SMAD2 ALG14
NUBPL TMEM192 OR51B2 HYPK AP4S1 LCLAT1 MTRFR FAM221A LYRM4 MTBP RAN P2RX5-TAX1BP3 MRPS18C TIMM21 TOR1AIP2 EPRS1 MRPL13 PCBD2 CENPK C4orf36 AP1S3 PAICSP1 UBE2T PCLAF TIMM8A
TAF9B PPHLN1 SPATA6L GEMIN6 LYRM7 ZFP91-CNTF SPCS1 ATP5F1C MMS22L POLR3K NOP58 DCAF13 OARD1 EYS MRPL15 SARNP SRSF10 CASP2 ATP6V0A2 BMS1P2 ZNF7 SLC25A16 TSEN2 GTF2A2 CEACAM19
PRDX3 POLR1G NUP43 SNRPG WDR12 COMMD10 NMNAT1 RAD51C EXOSC2 ACOT11 ESCO2 SDHD TATDN1 RPL5 NPFFR1 PTCD1 SNRNP40 NUP37 MRPL42 GTPBP4 TAF9 PAK1IP1 SCNM1 MAD2L1 ALKBH2
CHMP4C NIP7 EXOSC8 RPL3P6 GMNN BUB3 SNU13 RNF216P1 DNAH14 STPG1 SLC22A25 XRCC2 BRIX1 AFG2A AC008072.1 RPL22L1 ZNF16 CCDC169 PUM3 SETMAR TMEM106C COA7 ASB3 IL15 SRSF7
PSMA3 ZNF969P NPM1P48 CTC-756D1.1 ZDHHC15 NME6 ATP5PB CMSS1 PRICKLE4 BTF3P8 NME1 RSRC1 SF3B6 INTS2 OLA1P3 ENY2 NAA25 ORC5 METTL2B CAPS2 PSMB5 CCNB1 CDC6 SKIC8 DNAJC2
LSM3 AIMP2 MRPS5 PSMG2 PUS7L GSTO2 MTPAP NUP155 SNRPD1 SSBP1 CENPN DRC8 BET1 ZYG11A RP11-455G16.1 CFAP69 MRPL48 SGO2 SRP19 MRPL3 HMGN2P40 C12orf60 PARK7 PKD1L2 FARSB
EEF1A1P30 GTF2H5 RP11-611O2.3 EIF3I LSM8 ASB18 EIF4E GINS3 OSTC GTPBP10 CDC26 GNL3 ANAPC15 EIF2S1 HYKK PSMB2 QTRT2 PPA2 SSX13P LSM12 INO80C NUDT19 TRBV7-7 OR7D2 BMS1P1
ZNF99 AC073065.3 RP11-386I23.1 CTC-260F20.3 PSMD11 POLQ MRPS22 GRPEL1 TMEM68 WDR75 DNTTIP2 AC156455.2 ATP5MC1 ZNF431 STAG3L2 GPN3 ZNF101 TOMM5 GINS2 RBM48 MRPS17P1 NUDT5 DHODH ZNF695 ELOC
RBM28 HAUS8 C11orf58 CCT6A ARSG TERF2 RRP15 NDUFA9 MTCH2 TMEM209 LLPH SLC25A5 ILF2 SFXN2 MRPL51 BCCIP RWDD2B ZNF587 MGAT4C RPL23P4 EMG1 DMC1 EIF3M RP11-444E17.6
